# phosphate ion transmembrane transport

Organism: Canis lupus familiaris
Source: Gene Ontology annotations
Aspect: biological process
Evidence codes: IBA biological aspect of ancestor; IEA electronic annotation

The process in which a phosphate is transported across a membrane.

Genes annotated directly (1):
- SLC25A10 (solute carrier family 25 member 10): involved in, IBA

Genes annotated directly: involved in, IEA (8):
A0A8I3MSY7, SLC20A2, SLC37A1, VDR, SLC37A4, XPR1, SLC17A1, ANKH

Genes annotated directly: involved in, IBA; IEA (4):
A0A8I3NF18, SLC20A1, SLC25A3, SLC37A2

Identifier: GO:0035435
Synonyms: phosphate ion membrane transport
Parent terms: is a phosphate ion transport; is a transmembrane transport
Child terms with annotated genes: phosphate ion export across plasma membrane (1); mitochondrial phosphate ion transmembrane transport (3)
